Organism: Mus musculus
Source: miEAA, GO Annotations indirect mature

microRNAs (12):
- mmu-miR-10a-5p
- mmu-miR-10b-5p
- mmu-miR-1195
- mmu-miR-139-5p
- mmu-miR-1934-5p
- mmu-miR-3082-5p
- mmu-miR-3089-5p
- mmu-miR-339-5p
- mmu-miR-5135
- mmu-miR-665-3p
- mmu-miR-759
- mmu-miR-804

microRNA set: aspartyl-tRNA aminoacylation (GO:0006422)
